SGCZ
Homo sapiens, Enrichr library BioPlex 2017

Set type: proteins that physically interact with the named protein or belong to its complex
Resource: http://bioplex.hms.harvard.edu/

Genes (11):
REEP5, SP3, RANGRF, ACACA, RTN4, SGCB, ATP5F1B, FAM241A, HARS1, ATP5PB, GNPTAB
